nuclear-transcribed mRNA catabolic process, deadenylation-dependent decay
Rattus norvegicus, Gene Ontology annotations

A major pathway of degradation of nuclear-transcribed mRNAs that proceeds through a series of ordered steps that includes poly(A) tail shortening and that can regulate mRNA stability.

Identifier: GO:0000288
Synonyms: deadenylation-dependent mRNA decay; mRNA breakdown, deadenylation-dependent decay; mRNA catabolic process, deadenylation-dependent; mRNA catabolic process, deadenylylation-dependent; mRNA catabolism, deadenylation-dependent; mRNA catabolism, deadenylylation-dependent
Parent terms: is a nuclear-transcribed mRNA catabolic process; is a mRNA destabilization
Child terms with annotated genes: nuclear-transcribed mRNA poly(A) tail shortening (18); deadenylation-dependent decapping of nuclear-transcribed mRNA (9)
Aspect: biological process
Evidence codes: IBA biological aspect of ancestor; IEA electronic annotation; ISO sequence orthology

Genes annotated directly (11):
- Cnot1 (CCR4-NOT transcription complex, subunit 1): involved in, IBA
- Cnot6l (CCR4-NOT transcription complex, subunit 6-like): acts upstream of or within, ISO
- Pabpn1l (PABPN1 like): acts upstream of or within, ISO | involved in, IBA
- Pan2 (poly(A) specific ribonuclease subunit PAN2): involved in, IEA
- Pan3 (poly(A) specific ribonuclease subunit PAN3): involved in, IEA
- Pde12 (phosphodiesterase 12): involved in, ISO
- Rc3h1 (ring finger and CCCH-type domains 1): involved in, IBA; IEA; ISO
- Rc3h2 (ring finger and CCCH-type domains 2): involved in, ISO
- Zfp36 (zinc finger protein 36): acts upstream of or within, ISO | involved in, ISO
- Zfp36l1 (zinc finger protein 36, C3H type-like 1): acts upstream of or within, ISO
- Zfp36l2 (zinc finger protein 36, C3H type-like 2): acts upstream of or within, ISO

Further genes annotated to more specific terms (17):
- Cnot6 (CCR4-NOT transcription complex, subunit 6)
- Dcp1a (decapping mRNA 1A)
- Mlh1 (mutL homolog 1)
- Dcp2 (decapping mRNA 2)
- Pnldc1 (PARN like ribonuclease domain containing exonuclease 1)
- Samd4a (sterile alpha motif domain containing 4A)
- Patl2 (PAT1 homolog 2)
- Cnot3 (CCR4-NOT transcription complex, subunit 3)
- Dcp1b (decapping mRNA 1B)
- Patl1 (PAT1 homolog 1, processing body mRNA decay factor)
- Dcps (decapping enzyme, scavenger)
- Cnot9 (CCR4-NOT transcription complex subunit 9)
- Parn (poly(A)-specific ribonuclease)
- Cnot2 (CCR4-NOT transcription complex, subunit 2)
- Noct (nocturnin)
- Cnot7 (CCR4-NOT transcription complex, subunit 7)
- Zfp36l3 (zinc finger protein 36, C3H type-like 3)
